Organism: Mus musculus
Source: Alliance of Genome Resources disease annotations
Evidence codes: IEA electronic annotation

Associated genes (6):
- Spp1 (secreted phosphoprotein 1): implicated via orthology, IEA based on SPP1 (Hsa)
- Plau (plasminogen activator, urokinase): implicated via orthology, IEA based on PLAU (Hsa)
- Add3 (adducin 3): marker via orthology, IEA based on Add3 (Rno)
- F2 (coagulation factor II): implicated via orthology, IEA based on F2 (Hsa)
- Il1rn (interleukin 1 receptor antagonist): implicated via orthology, IEA based on IL1RN (Hsa)
- Ggcx (gamma-glutamyl carboxylase): marker via orthology, IEA based on Ggcx (Rno)

Further genes annotated to more specific terms (42):
- Ambp (alpha 1 microglobulin/bikunin precursor)
- Aprt (adenine phosphoribosyl transferase)
- Bglap (bone gamma carboxyglutamate protein)
- Bglap2 (bone gamma-carboxyglutamate protein 2)
- Bglap3 (bone gamma-carboxyglutamate protein 3)
- Ca2 (carbonic anhydrase 2)
- Camkmt (calmodulin-lysine N-methyltransferase)
- Casr (calcium-sensing receptor)
- Cat (catalase)
- Cd44 (CD44 antigen)
- Clcn3 (chloride channel, voltage-sensitive 3)
- Clcn4 (chloride channel, voltage-sensitive 4)
- Clcn5 (chloride channel, voltage-sensitive 5)
- Flt1 (FMS-like tyrosine kinase 1)
- Flt4 (FMS-like tyrosine kinase 4)
- Fn1 (fibronectin 1)
- Gsr (glutathione reductase)
- Kdr (kinase insert domain protein receptor)
- Ltf (lactotransferrin)
- Mgp (matrix Gla protein)
- Mpo (myeloperoxidase)
- Nherf1 (NHERF family PDZ scaffold protein 1)
- Nherf2 (NHERF family PDZ scaffold protein 2)
- Nherf4 (NHERF family PDZ scaffold protein 4)
- Ocrl (OCRL, inositol polyphosphate-5-phosphatase)
- Oxgr1 (oxoglutarate (alpha-ketoglutarate) receptor 1)
- Pdgfra (platelet derived growth factor receptor, alpha polypeptide)
- Pdzk1 (PDZ domain containing 1)
- Pth (parathyroid hormone)
- Rgs14 (regulator of G-protein signaling 14)
- Slc26a1 (solute carrier family 26 (sulfate transporter), member 1)
- Slc34a1 (solute carrier family 34 (sodium phosphate), member 1)
- Slc3a1 (solute carrier family 3, member 1)
- Slc7a9 (solute carrier family 7 (cationic amino acid transporter, y+ system), member 9)
- Slc9a3 (solute carrier family 9 (sodium/hydrogen exchanger), member 3)
- Slc9a5 (solute carrier family 9 (sodium/hydrogen exchanger), member 5)
- Tgfb1 (transforming growth factor, beta 1)
- Tlr2 (toll-like receptor 2)
- Tlr4 (toll-like receptor 4)
- Wwtr1 (WW domain containing transcription regulator 1)
- Yap1 (yes-associated protein 1)
- Zfp365 (zinc finger protein 365)

Disease: urolithiasis
A urinary system disease that is characterized by the formation of stony concretions in the bladder or urinary tract.
Identifier: DOID:0080653
Synonyms: urinary lithiasis
Parent terms: is a urinary system disease
Child terms with annotated genes: adenine phosphoribosyltransferase deficiency (1); nephrolithiasis (40); Urinary Calculi (1); cystinuria (3)
